Organism: Saccharomyces cerevisiae
Source: TFLink, small- and large-scale evidence

Targets (237):
TCM62, TY1B-ML2, REC8, GIS4, TUB3, TPS2, TY4A-H, SUN4, GRX3, GCN20, THI20, RPT2, IMD1, FUB1, SGT2, TY1A-PL, PEX21, UIP4, DUF1, PEX27, SPO77, CTR2, TY1B-ML1, PMD1, TY1A-ML2,
SNA2, RKR1, UTP20, SSU1, RPL1A, ERV14, TEN1, PET9, SWA2, TY1B-PR3, VPH2, OPI11, TAL1, PAL1, FPR4, MDM1, SIS2, PRK1, PSF1, GPM2, TRM732, SES1, TY1A-DR5, TY1B-MR2, HAA1,
TRX1, RPC10, YTM1, ATG31, TY1B-DR4, NUP2, IRC16, SKN1, TY1B-OR, FAR3, BOP3, MDL2, BSP1, ISA1, NTG1, PDS5, RRS1, TY1B-DR3, SEC7, TY2B-OR1, TY1A-OR, SSM4, OM14, KKQ8, CAR1,
RIM2, RPS24A, NMA1, ARC35, HIT1, UBC8, CTF13, TFA2, MMS21, CDC42, ATP25, LEU1, YAP3, LSB1, ADE16, DCD1, BMT5, PCL8, ADH6, RNH203, ALD2, ASN1, IES2, SLM1, TY2A-OR1,
NBL1, TY4B-H, LAG2, AMD2, VPS71, CIR2, MIP6, TIM13, TY2A-F, TIF4631, DOA4, URA4, TY1A-GR3, TY1B-DR5, POL5, CSI2, TY1B-GR3, TY3A-G, MIC19, MLH3, TMA10, TRM12, API2, TY1B-PL, OXR1,
DBP6, MSH4, MLH2, MIM1, GTR2, TYW3, ARO3, GCD6, FCF1, DIA2, POG1, DFR1, MSS1, UTR5, AGX1, AIM34, TOS1, URA10, MRPL3, KRE6, RPS22A, CUE5, IMD2, YKU70, RPN11,
EXO5, TY1A-A, KEX1, CTK2, DCV1, TY1A-ML1, DAD1, NUP192, GIN4, SKI2, GPH1, BCH2, CLU1, TIP41, NOC4, VMR1, PSH1, FMP16, KGD1, TY1A-PR3, MDM38, AIM36, TY1A-MR2, YTA6, TY1A-NL1,
ATP1, ASP1, PFS1, BMT6, MCM3, CYR1, SBA1, MSP1, CTR3, MRP13, THI21, HYM1, AAR2, PET8, PDR12, RAD18, CLB6, CWC2, PGS1, MRPL10, PGM1, SEM1, AFR1, SOL3, GLE1,
RTC5, NUP100, ASI1, TY1A-DR2, BAG7, RPL33B, TY1B-NL1, RRG1, CDC40, TY2B-F, ARO8, ENT5, MRPS12, SGO1, PUS6, PLN1, COG8, PRM8, PIG2, CDC55, MUD1, AGE1, MCM22, CIT1, GMC1,
ATP12, TY1A-DR4, PEX25, HRI1, TY1A-DR3, COG2, FSF1, AIM29, NOT5, SAY1, TY3B-G, VMA3

Transcription factor: CFT2 (cleavage polyadenylation factor subunit CFT2)
